Organism: Arabidopsis thaliana
Source: Gene Ontology annotations
Aspect: biological process
Evidence codes: IMP mutant phenotype

Genes annotated directly (1):
- LSH3 (LIGHT-DEPENDENT SHORT HYPOCOTYLS-like protein (DUF640)): involved in, IMP PMID:21245300

GO term: specification of petal number
Any process that modulates the number of petals formed in a flower.
Identifier: GO:0048834
Parent terms: is a specification of floral organ number; part of corolla development
